beta-1,3-galactosyl-O-glycosyl-glycoprotein beta-1,6-N-acetylglucosaminyltransferase activity
Rattus norvegicus, Gene Ontology annotations

Catalysis of the reaction: UDP-N-acetyl-D-glucosamine + beta-D-galactosyl-(1->3)-N-acetyl-D-galactosaminyl-R = UDP + beta-D-galactosyl-(1->3)-[N-acetyl-beta-D-glucosaminyl-(1->6)]-N-acetyl-D-galactosaminyl-R. This reaction is the addition of N-acetyl-alpha-D-glucosamine to the core 1 structure of O-glycans forming core 2.

Identifier: GO:0003829
Parent terms: is a acetylglucosaminyltransferase activity; is a catalytic activity, acting on a glycoprotein
Aspect: molecular function
Evidence codes: IBA biological aspect of ancestor; IDA direct assay; IEA electronic annotation; ISO sequence orthology

Genes annotated directly (2):
- Gcnt1 (glucosaminyl (N-acetyl) transferase 1): enables, IDA PMID:7560067; IBA; ISO
- Gcnt3 (glucosaminyl (N-acetyl) transferase 3, mucin type): enables, IEA
